Colony stimulating factor-1 receptor (CSF-1R)
Therapeutic Target Database, clinical trial target

Gene: CSF1R
Synonyms: Macrophage colony-stimulating factor 1 receptor
Function: A cytokine which controls the production, differentiation, and function of macrophages.

Drugs by highest clinical status
Phase 2: MCS-110 (modulator); JNJ-40346527 (modulator); PD-360324 (modulator); ARRY-382 (modulator); RG7155 (modulator)
Phase 1/2: FPA-008 (modulator)
Phase 1: IMC-CS4 (modulator); AMG 820 (modulator)
